Organism: Homo sapiens
Source: ChEA3 tissue library, fibroblast
Content: genes co-expressed with the factor in samples of this tissue

Co-expressed genes (300):
NDUFAF4, VDAC3, SNRPG, SKP1, SPRYD7, COMMD3, SPCS1, GTF3C6, HSBP1, NDUFB3, CAPZA2, CAMKMT, RAB1A, PSMA1, BCAS2, SRP9, TVP23B, MTRES1, GTF2A2, EIF1, ZFAND6, NDUFV2P1, OSTC, CCDC90B, EEF1E1,
PSMA3, GNG5, AP3S1, EMC4, ATP5MK, PRDX3, PSMA2, CMC1, C1orf56, TCEAL8, DCPH1, SNRPE, PSMA4, MORF4L2, RAB18, TMEM126A, SFT2D1, TIGAR, NDUFA5, MRPL22, SDCBP, TXNDC9, DPY30, ARF4, SRP14,
RBIS, COX16, NDUFS4, ZBED11, NDUFC1, FRG1, C18orf32, NAA20, MRPS18C, NDUFA12, SEC22B, RIT1, MED4, METTL5, TAF9, HSPE1-MOB4, SPCS2, NDUFAB1, SF3B6, TXNL1, LCA5L, MCTS1, PDCD10, YWHAZ, SUMO1,
GOLT1B, HIGD1A, TIMM17A, NDUFC2, TOMM5, PSMB1, TMBIM4, RP11-310N16.1, CALM2, NDUFA1, PSMA6, BET1, UBE2B, ATP5PB, TMEM230, SAR1A, PPA1, VBP1, DCTN6, RP11-481K16.2, TMEM263, OLA1P3, IFT25, SS18L2, ACTL11P,
SSBP1, ARPC3, JKAMP, MMADHC, KATNBL1, TMEM167A, AK6, HNRNPH1, VPS29, PAIP2, SYPL1, ATP5PF, CIBAR1, HNRNPA1P67, PSMD10, UBE2V2, LDLRAD1, EIF1B, FAM209B, DUSP11, DCAF13, LLPH, CNBP, CAPZA1, MRPL33,
RP3-340B19.2, POLR2K, NDUFB4, EIF3M, PPA2, FTLP2, SMN2, RP11-572P18.1, LAMTOR5, BTF3L4, LGSN, RAP1B, ASF1A, RP11-113D6.10, CDK5RAP1, SMIM26, MORN2, PIGP, PYURF, PTP4A2, PFN2, TRMT10C, ARPC5, MPC2, C8orf48,
SDHD, VTA1, PSMB5, KRT10, MED21, DCUN1D1, SEC61B, NDUFV2, MORF4L1, WTAP, ZNG1A, TMEM60, SUB1, WASHC3, RP11-80H18.3, MRPL34, YBX1P3, HPF1, HNRNPH2, LSM5, EID1, MRPL39, SH3BGRL, BLOC1S2, TMEM14C,
ARLN, RP11-96C23.11, UTP11, LY96, MRPL32, SELENOF, TXNDC17, EIF4E, SCP2, MRPL13, RCHY1, YAE1, TMEM128, COX6C, ECHDC1, TMEM126B, CD164, CDC123, UBE2D3, NUCB2, SYTL4, SRP19, NDUFB8, SLC38A6, GABARAPL2,
ETFRF1, FKBP14, LCN15, GLRX2, PPP3CA, ATP5F1C, ISCA2, COPS4, COMMD8, PSMD14, ZNG1B, MAGOHB, ATG3, FGF13, SAP18, TLK1, GLRX3, RP11-208P4.1, CNEP1R1, RAMAC, PMPCB, SEC61G, MAPK1IP1L, ATP5IF1, STRAP,
PSMD12, ZNF442, MRPL46, MOB4, ATP6V1G1, PTS, MAP3K13, ABCC6, CDK7, FRG1CP, SSR1, ZCRB1, MRPS35, COPS5, STYXL1, BNIP2, SC5D, ATG5, C6orf62, UBLCP1, TNPO3, AP002962.1, FAM186A, CA13, CIAO2A,
RNFT1, PRAM1, SCFD1, CHURC1, SEPTIN7, CNOT7, MRPL15, TRIAP1, SVBP, PDCD5, CDC26, PIP4K2A, RIOK2, SPAG16, NBDY, COA3, SSB, BZW1, PSMC6, RAB2A, SNRNP27, DSTN, MRPS28, NKIRAS1, LSM1,
IFTAP, TMEM35B, ATG12, TVP23C, ADRA1A, SUCLA2, HIBCH, CFL2, PARK7, DNAAF2, SRI, ZNF706, HIKESHI, GPN3, PTGES3, C14orf119, ZNF480, RLIG1, GNG10, ALG5, HMGN3, ATP1B4, SDHB, STMP1, CHMP5

Transcription factor: TBPL1 (TATA-box binding protein like 1)
